Organism: Caenorhabditis elegans
Source: WormEnrichr library GO Molecular Function GeneRIF
Set type: genes linked to the term through PubMed papers that mention both

Genes (26):
- rpa-1 (putative replication factor A 73 kDa subunit)
- pot-1 (Protection of telomeres homolog 1)
- wrn-1 (ATP-dependent helicase wrn-1)
- pdi-2 (Protein disulfide-isomerase 2)
- pgp-12 (P-GlycoProtein related)
- alg-1 (Protein argonaute-1)
- ceh-37 (Homeobox domain-containing protein;Homeobox protein ceh-37)
- pdi-3 (Protein disulfide-isomerase)
- mus-81 (Crossover junction endonuclease MUS81)
- goa-1 (Guanine nucleotide-binding protein G(o) subunit alpha)
- rip-1 (RFS-1 Interacting Partner)
- dcp-66 (Transcription factor dcp-66)
- helq-1 (Helicase POLQ-like)
- osm-3 (Osmotic avoidance abnormal protein 3)
- stau-1 (DRBM domain-containing protein)
- mrt-1 (5' exonuclease Apollo)
- rnf-113 (putative E3 ubiquitin-protein ligase rnf113)
- hlh-17 (Helix-loop-helix protein 17)
- cosa-1 (Cyclin N-terminal domain-containing protein)
- dkf-1 (Serine/threonine-protein kinase dkf-1)
- pot-2 (Protection of telomeres homolog 2)
- rad-51 (DNA repair protein RAD51 homolog)
- rfs-1 (RAD51-like protein 1)
- clk-2 (Telomere length regulation protein clk-2)
- egl-30 (Guanine nucleotide-binding protein subunit alpha)
- pdi-1 (Protein disulfide-isomerase 1)

Gene list: single-stranded DNA binding (GO:0003697)
